# cellular respiration

Organism: Homo sapiens
Source: Harmonizome dataset GO Biological Process Annotations 2015
Set type: biological process

The enzymatic release of energy from inorganic and organic compounds (especially carbohydrates and fats) which either requires oxygen (aerobic respiration) or does not (anaerobic respiration). (Gene Ontology, GO_0045333)

Genes (39):
- BLOC1S1 (biogenesis of lysosomal organelles complex 1 subunit 1)
- CAT (catalase)
- CHCHD5 (coiled-coil-helix-coiled-coil-helix domain containing 5)
- COX10 (cytochrome c oxidase assembly factor heme A:farnesyltransferase COX10)
- COX15 (cytochrome c oxidase assembly factor COX15)
- COX19 (cytochrome c oxidase assembly factor COX19)
- COX4I2 (cytochrome c oxidase subunit 4I2)
- CYCS (cytochrome c, somatic)
- CYP1A2 (cytochrome P450 family 1 subfamily A member 2)
- FASTKD1 (FASTK mitochondrial RNA regulator 1)
- FASTKD2 (FASTK mitochondrial RNA regulator 2)
- FASTKD3 (FASTK mitochondrial RNA regulator 3)
- FASTKD4 (FASTK mitochondrial RNA regulator 4)
- FASTKD5 (FASTK mitochondrial RNA regulator 5)
- FXN (frataxin)
- ME3 (malic enzyme 3)
- MT-CO1 (mitochondrially encoded cytochrome c oxidase I)
- MT-CO3 (mitochondrially encoded cytochrome c oxidase III)
- MTFR1 (mitochondrial fission regulator 1)
- MTFR2 (mitochondrial fission regulator 2)
- NDUFS1 (NADH:ubiquinone oxidoreductase core subunit S1)
- NDUFS4 (NADH:ubiquinone oxidoreductase subunit S4)
- NFATC3 (nuclear factor of activated T cells 3)
- NFATC4 (nuclear factor of activated T cells 4)
- OXA1L (OXA1L mitochondrial inner membrane insertase)
- PANK2 (pantothenate kinase 2)
- PPARGC1A (PPARG coactivator 1 alpha)
- SDHB (succinate dehydrogenase complex iron sulfur subunit B)
- SDHC (succinate dehydrogenase complex subunit C)
- SIRT3 (sirtuin 3)
- SLC25A13 (solute carrier family 25 member 13)
- SLC25A14 (solute carrier family 25 member 14)
- SLC25A25 (solute carrier family 25 member 25)
- SURF1 (SURF1 cytochrome c oxidase assembly factor)
- UCN (urocortin)
- UQCRB (ubiquinol-cytochrome c reductase binding protein)
- UQCRC1 (ubiquinol-cytochrome c reductase core protein 1)
- UQCRC2 (ubiquinol-cytochrome c reductase core protein 2)
- UQCRH (ubiquinol-cytochrome c reductase hinge protein)

Link: http://amigo.geneontology.org/amigo/term/GO:0045333
